Set: fatty acid beta-oxidation using acyl-coa oxidase
Species: Homo sapiens
Database: Harmonizome dataset GO Biological Process Annotations 2015
Description: A fatty acid beta-oxidation pathway in which the initial step, which converts an acyl-CoA to a trans-2-enoyl-CoA, is catalyzed by acyl-CoA oxidase; the electrons removed by oxidation pass directly to oxygen and produce hydrogen peroxide, which is cleaved by peroxisomal catalases. Fatty acid beta-oxidation begins with the addition of coenzyme A to a fatty acid, and ends when only two or three carbons remain (as acetyl-CoA or propionyl-CoA respectively). (Gene Ontology, GO_0033540)
Link: http://amigo.geneontology.org/amigo/term/GO:0033540
Set type: biological process

Genes (11):
- ACOT8 (acyl-CoA thioesterase 8)
- ACOX2 (acyl-CoA oxidase 2)
- ACOX3 (acyl-CoA oxidase 3, pristanoyl)
- HSD17B4 (hydroxysteroid 17-beta dehydrogenase 4)
- ABCD1 (ATP binding cassette subfamily D member 1)
- AMACR (alpha-methylacyl-CoA racemase)
- SCP2 (sterol carrier protein 2)
- CROT (carnitine O-octanoyltransferase)
- CRAT (carnitine O-acetyltransferase)
- ACOX1 (acyl-CoA oxidase 1)
- ACAA1 (acetyl-CoA acyltransferase 1)
